Organism: Rattus norvegicus
Source: miEAA, GO Annotations indirect mature

microRNAs (5):
- rno-miR-133a-5p
- rno-miR-206-3p
- rno-miR-433-3p
- rno-miR-1-3p
- rno-miR-499-5p

microRNA set: muscle cell cellular homeostasis (GO:0046716)
